Organism: Bos taurus
Source: Gene Ontology annotations
Aspect: cellular component
Evidence codes: IBA biological aspect of ancestor; IEA electronic annotation; ISS sequence or structural similarity

Genes annotated directly (6):
- AGO2 (argonaute RISC catalytic component 2): part of, IEA; ISS
- AGO3 (argonaute RISC catalytic component 3): part of, IEA
- DHX9 (DExH-box helicase 9): part of, IEA; ISS
- DICER1 (dicer 1, ribonuclease III): part of, IBA; ISS
- PRKRA (protein activator of interferon induced protein kinase EIF2AK2): part of, IBA
- TARBP2 (TARBP2 subunit of RISC loading complex): part of, IEA; ISS; IBA

GO term: RISC-loading complex
A trimeric protein complex required for the formation of a mature RNA-induced silencing complex (RISC). In humans the complex is composed of the endonuclease Dicer (DICER1), TRBP (TARBP2) and the Argonaute protein Ago2 (EIF2C2/AGO2). Within the complex, Dicer and TRBP are required to process precursor miRNAs (pre-miRNAs) to mature miRNAs and then load them onto Ago2. Ago2 bound to the mature miRNA constitutes the minimal RISC and may subsequently dissociate from Dicer and TRBP. This complex has endoribonuclease activity.
Identifier: GO:0070578
Synonyms: microRNA loading complex; miRLC
Parent terms: is a endoribonuclease complex
